double-strand break repair involved in meiotic recombination
Aspergillus nidulans FGSC A4, Gene Ontology annotations

The repair of double-strand breaks in DNA via homologous and nonhomologous mechanisms to reform a continuous DNA helix that contributes to reciprocal meiotic recombination.

Identifier: GO:1990918
Parent terms: is a double-strand break repair; is a meiotic cell cycle process; part of reciprocal meiotic recombination
Aspect: biological process
Evidence codes: IEA electronic annotation

Genes annotated directly: involved in, IEA (4):
ANIA_00556, ANIA_01237, ANIA_03619, ANIA_02973
